microRNA set: GO0070412 r smad binding
Species: Rattus norvegicus
Database: miEAA, miRWalk GO mature

microRNAs (5):
- rno-miR-145-5p
- rno-miR-29a-3p
- rno-miR-23b-3p
- rno-miR-9a-5p
- rno-miR-146a-5p
